Organism: Sus scrofa
Source: Gene Ontology annotations
Aspect: cellular component
Evidence codes: IEA electronic annotation

Genes annotated directly (2):
- NFKB1 (nuclear factor kappa B subunit 1): part of, IEA
- NFKBIA (NFKB inhibitor alpha): part of, IEA

Further genes annotated to more specific terms (1):
BCL3

GO term: I-kappaB/NF-kappaB complex
A protein complex containing an inhibitory-kappaB (I-kappaB/IKB) protein and one or more copies of an NF-kappaB protein. In the resting state, NF-kappaB dimers are bound to I-kappaB proteins, sequestering NF-kappaB in the cytoplasm.
Identifier: GO:0033256
Parent terms: is a intracellular protein-containing complex
Child terms with annotated genes: Bcl3/NF-kappaB2 complex (1)
